Set: regulation of cartilage development (GO:0061035)
Species: Danio rerio
Database: FishEnrichr library GO Biological Process GeneRIF Predicted zscore
Set type: genes predicted for the term from their co-expression with genes already linked to it

Genes (70):
- ackr3b (atypical chemokine receptor 3b)
- ajuba (ajuba LIM protein)
- akt2 (AKT serine/threonine kinase 2)
- alcamb (activated leukocyte cell adhesion molecule b)
- amotl2a (angiomotin like 2a)
- arf1 (ARF GTPase 1)
- boc (BOC cell adhesion associated, oncogene regulated)
- cav1 (caveolin 1)
- cdh2 (cadherin 2, type 1, N-cadherin (neuronal))
- cdon (cell adhesion associated, oncogene regulated)
- cemip2 (cell migration inducing hyaluronidase 2)
- col12a1a (collagen, type XII, alpha 1a)
- col18a1a (collagen type XVIII alpha 1 chain a)
- col1a1b (collagen, type I, alpha 1b)
- col2a1b (collagen, type II, alpha 1b)
- col4a5 (collagen type IV alpha 5 chain)
- col4a6 (collagen, type IV, alpha 6)
- creb3l2 (cAMP responsive element binding protein 3 like 2)
- ctnna1 (catenin alpha 1)
- dld (deltaD)
- dlx3b (distal-less homeobox 3b)
- dtnba (dystrobrevin, beta a)
- dusp6 (dual specificity phosphatase 6)
- ephb4a (eph receptor B4a)
- ephb4b (eph receptor B4b)
- erbb2 (erb-b2 receptor tyrosine kinase 2)
- fbn3 (fibrillin 3)
- fgf3 (fibroblast growth factor 3)
- fgfr1a (fibroblast growth factor receptor 1a)
- fgfr2 (fibroblast growth factor receptor 2)
- foxc1a (forkhead box C1a)
- frem1b (Fras1 related extracellular matrix 1b)
- fzd2 (frizzled class receptor 2)
- fzd7a (frizzled class receptor 7a)
- gas6 (growth arrest specific 6)
- gli2a (GLI family zinc finger 2a)
- gli2b (GLI family zinc finger 2b)
- gpc4 (glypican 4)
- igf2bp1 (insulin like growth factor 2 mRNA binding protein 1)
- inppl1a (inositol polyphosphate phosphatase like 1a)
- ism1 (isthmin 1)
- itga5 (integrin subunit alpha 5)
- jam3b (junctional adhesion molecule 3b)
- krt8 (keratin 8)
- lamb1a (laminin subunit beta 1a)
- mmp14b (matrix metallopeptidase 14b (membrane-inserted))
- myh10 (myosin, heavy chain 10, non-muscle)
- net1 (neuroepithelial cell transforming 1)
- notch3 (notch receptor 3)
- pard6gb (par-6 family cell polarity regulator gamma b)
- pcdh18b (protocadherin 18b)
- pes1 (pescadillo ribosomal biogenesis factor 1)
- plod1a (procollagen-lysine, 2-oxoglutarate 5-dioxygenase 1a)
- plxnb2a.1 (plexin b2a, tandem duplicate 1)
- rab11a (RAB11a, member RAS oncogene family)
- rock2a (rho-associated, coiled-coil containing protein kinase 2a)
- rpl5a (ribosomal protein L5a)
- slc16a1b (solute carrier family 16 member 1b)
- smad1 (SMAD family member 1)
- smo (smoothened, frizzled class receptor)
- sox9a (SRY-box transcription factor 9a)
- tfap2a (transcription factor AP-2 alpha)
- tp53bp2a (tumor protein p53 binding protein, 2a)
- vangl2 (VANGL planar cell polarity protein 2)
- vclb (vinculin b)
- wls (Wnt ligand secretion mediator)
- wnt5b (wingless-type MMTV integration site family, member 5b)
- yap1 (Yes1 associated transcriptional regulator)
- ybx1 (Y box binding protein 1)
- zeb1b (zinc finger E-box binding homeobox 1b)
